Disease: anterior segment dysgenesis 5
Species: Rattus norvegicus
Database: Alliance of Genome Resources disease annotations
Description: An anterior segment dysgenesis that has material basis in heterozygous mutation in the PAX6 gene on chromosome 11p13.
Identifier: DOID:0080610
Synonyms: anterior segment dysgenesis 5, multiple subtypes; anterior segment dysgenesis 5, multiple types; anterior segment dysgenesis 5, Peters anomaly subtype; ASGD5
Parent terms: is a anterior segment dysgenesis
Child terms with annotated genes: Peters anomaly (4)
Evidence codes: IEA electronic annotation

Associated genes (1):
- Pax6 (paired box 6): implicated via orthology, IEA based on PAX6 (Hsa)

Further genes annotated to more specific terms (3):
- B3glct (beta 3-glucosyltransferase)
- Caprin2 (caprin family member 2)
- Cyp1b1 (cytochrome P450, family 1, subfamily b, polypeptide 1)
